GO0008331 high voltage gated calcium channel activity
Rattus norvegicus, miEAA, miRWalk GO mature

microRNAs (1):
rno-miR-328a-3p
